Organism: Mus musculus
Source: Enrichr library TargetScan microRNA 2017
Set type: predicted targets of a microRNA
Resource: http://www.targetscan.org/

Genes (1086):
A1cf, Aacs, Aagab, Aak1, Abca5, Abcb8, Abcc3, Dcc, Abhd15, Abhd17b, Abhd2, Abi2, Ablim2, Acap3, Aco1, Acp3, Acsl4, Actr2, Acvr2a, Acvrl1, Adam19, Adam22, Adamts5, Adarb1, Adcy1,
Adcy3, Adgb, Adgrg2, Adgrg6, Adgrl3, Ado, Adora2a, Adpgk, Aen, Afap1, Afap1l1, Ago1, Ago4, Agps, Aida, Aktip, Alcam, Aldh1l2, Alg10, Alg2, Alg9, Alx4, Ambn, Amer1, Amotl2,
Anapc10, Ank1, Ankrd33, Ankrd33b, Ankrd34a, Ankrd44, Ano7, Antxr1, Ap3m1, Aplf, Apln, Aplnr, Apold1, Aqp1, Arfgef1, Arhgap1, Arhgap19, Arhgap36, Arhgap44, Arhgap6, Arhgef17, Arhgef28, Arhgef37, Arhgef7, Arid5b,
Armc2, Asb6, Asxl2, Atf7, Atf7ip2, Atg2b, Atg4a, Atg7, Atp11c, Atp2a2, Atp2b4, Atp6v0d1, Atp6v1a, Atp6v1g3, Atp8b4, Atrnl1, Atrx, Atxn1, Atxn7l1, B3glct, B3gnt5, B4galt2, B4galt5, Bace2, Baz2a,
Bbx, Bcl2, Bdp1, Bend4, Bgn, Bhlhe22, Bivm, Blcap, Bloc1s4, Bmpr2, Bmx, Brca1, Btg2, Btn1a1, Bysl, C10ORF76, C11ORF52, C12ORF43, C17ORF100, C17ORF78, C1ORF21, C1ORF216, C1QTNF8, C21ORF91, C2ORF88,
C3ORF52, C5ORF30, C5ORF63, C6ORF106, C9orf72, Hpca, Cacna1c, Cacna1e, Caln1, Camk4, Capn13, Capn7, Carhsp1, Casq1, Cav2, Cbl, Cbln4, Cbx7, Cc2d1b, Ccdc117, Ccdc124, Ccdc152, Ccdc174, Ccdc184, Ccdc68,
Ccdc85c, Ccdc93, Ccnd2, Ccng2, Ccnt2, Cd2bp2, Cd300lg, Cd59a, Cd93, Cdc16, Cdc20b, Cdc42ep3, Cdc42se2, Cdh6, Cdk14, Cdk19, Cdk2, Cdon, Cemip, Cep170, Cep85l, Cerkl, Cfap126, Cfap44, Cfap57,
Chd3, Chd7, Chm, Chrng, Chst3, CHURC1-FNTB, Ciita, Cipc, Ckap2, Ckap4, Cldn10, Cldn19, Clec12b, Clec16a, Clip3, CLLU1, Clmp, Clspn, Clstn1, Clstn2, Cmklr1, Cmtm4, Cngb3, Cnot6l, Cnpy1,
Cntn1, Cog6, Col26a1, Col5a1, Cox10, Cpne3, Cpt1a, Creb5, Creg2, Crtc1, Cs, Csmd2, Ctcf, Ctnnbip1, Ctxn2, Cul3, Cux1, Cwf19l2, Cyb561d1, Cybb, Cyld, Cyp2u1, Cyria, Cys1, Cyyr1,
D630045J12Rik, Dagla, Dbndd2, Dbt, Dcaf7, Dclk1, Dcp2, Dcun1d4, Ddhd1, Ddit4l, Ddx3x, Ddx5, Ddx6, Def8, Deptor, DHRS12, Dhx58, Diaph1, Diaph2, Dicer1, Dlgap1, Crp, Dnah5, Dnaja2, Dnajc18,
DNAJC25-GNG10, Dnajc6, Doc2a, Dolpp1, Dusp1, Dusp3, Dynll1, Dyrk1a, Dyrk2, Dyrk3, Dzip1, E2f2, Eaf1, Echdc3, Edaradd, Edc4, Ednra, Eeig2, Eepd1, Efhc1, Egr1, Egr4, Lbp, Eif2s2, Elavl1,
Elavl3, Elf4, Elovl5, Emp2, Entrep2, Hlf, Epb41, Epb41l1, Epb41l4a, Epb41l5, Epha7, Erbb4, Erc1, Ercc6, Ereg, Eri1, Erich3, Erp44, Esyt2, Etnk1, Exoc4, Exoc7, Extl3, Eya2, F13a1,
F2r, Fabp3, Fam107a, Fam135b, Fam13b, Fam161b, Fam167a, Fam169a, Fam199x, Fam229b, Fam53b, Fam53c, Farp1, Fastkd2, Fat3, Faxc, Fbn2, Fbrsl1, Fbxl16, Fbxl17, Fbxl22, Fbxo10, Fbxo32, Fbxo41, Fbxo9,
Fbxw7, Fcho2, Fgfr1op2, Fhdc1, Flg2, Flt1, Fmnl3, Fndc3b, Fndc4, Fndc7, Fnip2, Fntb, Foxn3, Foxp1, Frmd4b, Frmd6, Frzb, Fshr, Fut4, Fyttd1, Fzd3, Fzd4, G6pc2, Gabrb2, Gabrp,
Galnt2, Gas2, Gatd3a, Gcsam, Gdap2, Get1, Gfpt1, Gfra1, Ggct, Ggcx, Ggps1, Gid8, Gimap8, Gipr, Git2, Gjb2, Gjb6, Gjc1, Glcci1, Glis3, Glyctk, Cycs, Gng10, Gng4, Gnl1,
Golga2, Golm2, Gorab, Got2, Gpbp1, Gpr155, Gpr22, Gpr37l1, Gpr55, Gprin1, Gramd4, Grb14, Grhl1, Grik3, Grin2a, Grk3, Grpel1, Gsg1l, Gxylt1, H3f3b, Hapln1, Hccs, Hcfc2, Hdac9, Hectd2,
Herc3, Heyl, Hif1an, Higd1a, Hip1, Hipk1, Hk2, Hnrnpl, Hook3, Hoxa1, Hoxa7, Hoxb9, Hpse2, Hr, Hs1bp3, Hsf1, Hspa9, Hspb8, Htr1d, Htr2c, Htr6, Iffo2, Ifnlr1, Igf1, Igf1r,
Igf2, Igf2r, Igfals, Igsf9b, Ikzf2, Il10ra, Il17ra, Ildr1, Incenp, Ing1, Ing4, Insl6, Ints6, Iqce, Irak1, Irf1, Itch, Itfg2, Itgax, Itgb1bp1, Itih5, Jakmip3, Jdp2, Kank4, Kansl3,
Kbtbd2, Kcna1, Kcna4, Kcna7, Kcne3, Kcnip3, Kcnj10, Kcnj14, Kcnj9, Kctd12, Kdelr3, Kdm5a, Kif1b, Kif5c, Kitl, Klb, Klf12, Klf13, Klf9, Klhdc7a, Klhl15, Klhl23, Klhl3, Klhl42, Klk9,
Kpna1, Kpna4, Kpna6, Krt76, Lacc1, Lamtor5, Larp4, Nrl, Lcorl, Ldhb, Lgalsl, Lif, Lifr, Lims1, Lims2, Lin28b, Lipa, Lmntd2, Loxl2, Lpar3, Lpar4, Lrch1, Lrp6, Lrrc15, Lrrc57, Lrrc8c,
Lrrfip1, Lsamp, Ltb4r1, Ltn1, Lyrm7, Mafg, Mak16, Maml3, Man1b1, Man2a2, Maneal, Map1lc3a, Map2k7, Map3k2, Map3k9, Map4k4, Map6d1, Mapda, Mapk1, Mapk14, Marchf1, Marchf5, Marveld1, Matr3, Mavs,
Mbnl3, Mbtps2, Mcc, Mcoln3, Mctp2, Meak7, Mecp2, Mef2a, Men1, Mettl16, Mettl8, Mfap3, Mfap3l, Mfsd6, Mgll, Mier1, Mier3, Minpp1, Mipol1, Mlec, Mlkl, Mllt6, Mmd, Mmgt1, Mmp24,
Mob1b, Mpeg1, Mr1, Mrc1, Mrpl30, Mrs2, Mrtfb, Ms4a1, Ms4a14, Msantd1, Msantd4, Msn, Mtdh, Mtmr4, Mtrr, Mtss2, Mturn, Mtus2, Mtx3, Mylk4, Mynn, Myo5a, Myo5b, N4bp3, Naaladl2,
Nampt, Napb, Nat8l, Ncan, Ncbp2, Ncbp3, Nceh1, Ncoa3, Ncs1, Ndrg4, Ndst1, Nectin4, Nefl, Nexmif, Nfasc, Nfatc2ip, Nfia, Nfkbie, Nipal3, Nipbl, Nktr, Nkx2-9, Nln, Nlrc5, Nod1,
NOTCH2NL, Npc1, Npepps, Nploc4, Nptx1, Nptxr, Nqo1, Nr2e1, Nr2e3, Nr4a3, Nras, Nrip1, Nrip3, Nrp1, Nsd1, Nsf, Ntn1, Ntrk2, Ntrk3, Nudcd1, Nudt5, Nufip1, Nufip2, Nxph3, Ogfod3,
Olig3, Opa1, Or2ag1, Orc2, Osbpl3, Otor, Otulin, P3h1, Pabpc4, Pabpc5, Padi1, Pakap, Pappa, Paqr8, Pard3, Pard6b, Parva, Parvb, Pate2, Pax5, Pax6, Pax9, Pbx1, Pbx3, Pcdh19,
Pcdh7, Pcdhb10, Pcdhb4, Pcgf2, Pclo, Pcsk5, Pde2a, Pde4d, Pde5a, Pdgfb, Pdgfc, Pdha1, Pdk3, Pdp1, Pdpk1, Pdxdc1, Peak1, Peli2, Pgap2, Pgr, Pgrmc2, Pi15, Pigq, Pik3r3, Pimreg,
Pip4k2b, Pitpnb, Piwil1, Pkp4, PLAC4, Plcxd3, Plekha6, Plekhb2, Plekhg7-ps1, Plg, Plp1, Ccn3, Plxna4, Pmaip1, Pnpt1, Pole3, Pomgnt2, Pon1, Pou6f1, Ppard, Ppat, Ppcdc, Ppm1a, Ppm1e, Ppm1f,
Ppp1cb, Ppp1r12b, Ppp1r16b, Ppp1r18, Ppp1r3d, Ppp2r1a, Ppp2r1b, Ppp6c, Prcd, Prdm10, Prdm16, Prickle2, Prkaa1, Prkacb, Prkar1a, Prkcb, Prkrip1, Prlr, Prr18, Prrc2b, Prrc2c, Prrg4, Prrt2, Prtg, Pskh1,
Psma5, Ptar1, Ptprt, Pum2, Purb, Rab11fip5, Rab22a, Rab27b, Rab2a, Rab3gap2, Rabgap1, Rabgef1, Ralbp1, Ralgapa2, Ralgps1, Rap1gap2, Raph1, Raver1, Rb1, Rbak, Rbbp9, Rbm12, Rbm20, Rbm24, Rbm3,
Rbm33, Rbm8a, Rbmx, Rbmxl1, Rbsn, Dsc1, Rcor1, Rdh10, Reep1, Rem2, Rere, Rgs4, Rhobtb2, Ric8b, Rictor, Rims2, Riok2, Riox2, Rnf150, Rnf224, Rnf26, Rngtt, Rpap2, Rph3a, Rpl7l1,
Rrm1, Rrp1b, Rsad2, Rspo2, Rtkn2, Rubcn, Rundc1, Runx3, Rusc2, Rwdd4a, Ryr3, S100pbp, S1pr2, S1pr3, Sack1f, Samd4, Sar1b, Sass6, Scai, Scd1, Scmh1, Scn1a, Sctr, Scube1, Sdhc,
Sec14l1, Sema3a, Sema4a, Sema4d, Senp2, Septin5, Septin8, Serf2, Serinc3, Serinc5, Serpina7, Serpinb5, Sfmbt2, Sfrp1, Sft2d3, Sfxn2, Sgcb, Sh2b3, Sh2d4b, Sh3bgrl2, Sh3bp2, Sh3rf1, Sh3rf3, Shc3, Shq1,
Siah3, Sik1, Sil1, Slc10a2, Slc12a7, Slc13a3, Slc15a4, Slc18a3, Slc1a1, Slc24a2, Slc24a4, Slc25a36, Slc25a53, Slc26a10, Slc26a2, Slc26a9, Slc29a2, Slc30a6, Slc30a7, Slc30a9, Slc31a1, Slc31a2, Slc35f3, Slc36a1, Slc38a1,
Slc38a12, Slc39a9, Slc46a3, Slc4a4, Slc5a3, Slc6a8, Slc7a11, Slc7a14, Slc8a2, Slco2a1, Slitrk4, Smad4, Smad5, Smarcad1, Smc1a, Smc5, Smco3, Smoc2, Smurf1, Snap25, Snn, Snrpg, Snupn, Socs3, Sohlh1,
Sorcs1, Sorcs3, Sort1, Sox6, Sp3, Sp8, Sparc, Spata13, Spdl1, Sphkap, Spin4, Spink6, Spred2, Spryd4, Sptlc3, Spty2d1, Srgap1, Srsf6, Ssh2, St3gal2, St8sia3, Stard7, Stau2, Steap4, Stimate,
Stk16, Stk24, Stk3, Stk4, Stoml3, Strip2, Stum, Stxbp5, Sufu, Sugp2, Sult4a1, Svop, Syk, Syn1, Syn3, Syngr3, Synj2, Syt15, Syt16, Sytl5, Tab2, Taf4b, Taok1, Tbc1d22a, Tbc1d22b,
Tbl1xr1, Tbx19, Tcf4, Tcf7, Tdp2, Tenm4, Tent5c, Tesmin, Tgfbr1, Tgfbr2, Thap2, Thap3, Thrb, Thtpa, Timp3, Tlcd3a, Tlcd5, Tll1, Tm9sf3, Tmc7, Tmed7, Tmem167, Tmem167b, Tmem182, Tmem185a,
Tmem216, Tmem220, Tmem230, TMEM257, Tmem40, Tmem41a, Tmem68, Tmem9, Tmpo, Tmtc3, Tmx1, Tnrc6b, Tns4, Tollip, Tomm20, Top2a, TP63, Tpd52l2, Tppp, Tprg1, Tra2a, Trerf1, Trim2, Trim33, Trim34a,
Trim35, Trim44, Trim5, TRIM6-TRIM34, Trp73, Trpm8, Tsc1, Tshz2, Tsn, Tspan11, Tspan9, Tspoap1, Tspyl4, Tstd2, Ttc9, Ttpal, Tub, Tube1, Twsg1, Txlna, Txn2, Tysnd1, Uaca, Ube2d4, Ube2k,
Ubl4a, Ubn2, Ubqln1, Ubr1, Ubr5, Ubr7, Ulk2, Upp2, Uqcc3, Uros, Usp13, Usp15, Usp31, Usp46, Utp3, Vangl1, Vapa, Vapb, Vash1, Vax1, Vcpkmt, Vezt, Vgll3, Vps13c, Vps37b,
Vsig10, Vstm4, Vwa1, Vwa5a, Wdcp, Wdr33, Wdr44, Wdr5, Whamm, Wipi2, Wnk1, Wnt8b, Wsb2, Wwc2, Xk, Xpo4, Xylt1, Yap1, ZACN, Zbtb18, Zbtb33, Zbtb34, Zbtb38, Zbtb46, Zc3h15,
Zc3hav1, Zdhhc16, Zdhhc21, Zdhhc23, Zdhhc3, Zdhhc8, Zeb2, Zfp202, Zfp30, Zfp36l1, Zfp518a, Zfp518b, Zfp536, Zfp553, Zfp629, Zfp704, Zkscan8, Zmat3, Zmiz1, Zmpste24, ZNF236, ZNF446, ZNF471, ZNF558, ZNF585B,
ZNF648, ZNF674, ZNF780B, Znrf3, Zpld1, Zscan30, Zswim3, Zswim6, Zxdc, Zzef1

Gene list: mmu-miR-1839-3p
